PD139634
Homo sapiens, Probes & Drugs

Targets (4):
- F13A1 (coagulation factor XIII A chain): covalent; biochemical pActivity 6.17
- TGM2 (transglutaminase 2): covalent; biochemical pActivity 5.49; cellular pActivity 5.5
- TGM1 (transglutaminase 1): biochemical pActivity 5.34
- TGM3 (transglutaminase 3): covalent
